# negative regulation of tau-protein kinase activity (GO:1902948)

Organism: Mus musculus
Source: miEAA, GO Annotations indirect mature

microRNAs (5):
- mmu-miR-125a-5p
- mmu-miR-146a-5p
- mmu-miR-17-5p
- mmu-miR-301b-3p
- mmu-miR-335-5p
